Transcription factor: ZNF491 (zinc finger protein 491)
Species: Homo sapiens
Database: ChEA3 tissue library, liver
Content: genes co-expressed with the factor in samples of this tissue

Co-expressed genes (300):
FBXL17, RP11-529H22.1, ZBED8, ZNF546, C19orf44, AC004386.4, RP11-612J15.3, ZNF658, KRTAP5-4, RP5-862P8.3, RP5-1121H13.1, ZNF514, ZSCAN23, HSPE1P27, RP4-713B5.2, EIF1AXP2, MTCYBP15, RP11-584P21.4, RP11-708H21.1, LRRC4C, FAF2P1, RP5-1106H14.1, RPL3, TRO, RP11-346J10.3,
RBMXL3, DDX43P1, RP11-344N17.6, RP11-451O18.1, CTD-2033A16.2, SPATA31F1, GRM3, RP11-308D16.1, CTD-2554C21.1, ERHP1, ATP5PBP7, MAPK6P4, RP11-185O21.1, GS1-304P7.2, LNP1, RP11-54I5.1, NUTM2HP, RP11-241J12.1, RBFOX2, UST, RP11-435I10.5, RP3-425C14.7, AC009506.2, RP11-146N23.1, CYCSP35,
DYNLT2, AC104297.1, DBX1, SUMO2P6, ZNF284, MRPL37P1, RP11-28P17.3, BCL2L2, PLAG1, RP11-540D14.8, RPS2P45, ZNF324B, ZNF354C, ZNF658B, SOCS5P4, CTD-2006C1.13, ZNF449, FTOP1, METTL16, MTCYBP21, VDAC1P6, IFT80, ZNF329, BTN2A3P, KCNK16,
KIDINS220, SECISBP2L, COG8, ZNF833P, UBTFL9, PAFAH1B1, PKDREJ, H4C2, OR52W1, UBE4B, H3C6, AL358852.1, KRABD2, TMTC4, RP3-468K18.7, SYNE3, SLC11A2, H4C16, TRIML2, FAN1, MAGED4, NHLRC4, SENP2, MPRIPP1, ZNF100,
HNRNPA1P59, RP11-358L22.2, ZNF561, MARCKSL1P1, ADH5, SMAD4, PPP1R27, CELF3, FMR1, AFG3L2P1, ERLIN2, PHF10, CTD-2515H24.1, RPL5P30, RP11-820K3.2, KLHDC10, RPS6P7, RP11-43P5.1, SDR42E2, EPM2A, HTATSF1P1, LLNLF-187D8.1, UBE2V1P2, ZNF418, SKIDA1,
LRRC37A, SKIC3, AC003002.6, RP11-503N18.5, ZNF627, ZBTB5, RP11-480I12.2, ZNF510, SAP30L, OR2A13P, KB-1247B1.1, GPBP1L1, HOXD12, ZNF566, ABCA11P, TNKS, CUL3, HMGN1P14, ATP4A, DDX17, RP11-477G18.1, SP7, RP5-994D16.11, ZNF652, MTND1P8,
CTD-2049O17.1, RP3-468K18.5, RP11-611L7.2, EEF1GP7, SPOCK3, CYP2T3P, RP11-374M1.9, IREB2, ZNF502, WDR37, MBTPS1, ADCY9, MYOG, AP1G1, RPGRIP1, PPARA, ZNF700, ZSCAN26, PCDHB1, DNAAF8, ZNF12, RPL7AP65, IPO8, CELF5, H4C1,
TSPYL3, RETREG3, MEPE, PHB2, N4BP1, BLTP3A, TSC1, TUBGCP5, MAP3K7, EXTL2, PCNX2, RBM43, TIA1, LYZL2, ZNF66, RPL9P16, RNF146, LIG4, C2orf42, THEM7P, RP11-451G4.2, CLN8, RP11-701H24.9, SH3PXD2A, TRAPPC11,
TIGD7, CYCSP34, FBXO3, RP11-835E18.4, RP11-346C16.1, AC080125.1, SNX30, RBSN, TIAL1, SAMD13, CPEB1, RP11-761N21.2, RBMXP2, LL0XNC01-16G2.1, MTMR4, TTPAL, ISM1, SKA2P1, TRIM41, FBXW2, UBTFL11, CTD-2319I12.10, C16orf96, RNASE13, ZNF776,
CSRNP3, CDRT15P2, ZNF436, RP11-93O17.2, SYT14, CTD-2367A17.1, RP11-537I16.2, GPRASP2, PCDH18, CHCHD4P5, DCHS2, CEP120, NOP58, WDCP, PGRMC2, CIMIP2B, ZNF304, ZNF540, FGF18, RP11-124G5.2, C14orf132, ZNF397, U91328.2, CNKSR2, EPG5,
SP3, SLC35E2B, ZNF730, PCDHB15, DCAF17, NOL9, NBR1, PCDHA8, SMARCAD1, ZNF441, COL11A2, AL590762.11, CLCN5, RPS3AP46, ADGRF3, AGPAT3, ROBO3, AC072052.7, CMTR1, CDC42SE1, SNHG32, SDC3, CDK15, CACNA1I, ADRB1,
RP4-718P11.1, UBFD1, OTUD3, HSPE1P8, AC000041.10, BTF3L4P1, CLK4, ZNF70, PDIK1L, ZNF433, CDRT15L2, RFPL4A, KHNYN, ZNF132, DDX6P2, PROX2, RNASEH2B, RP11-304F15.5, OR2C1, KRTAP6-2, RP13-926M18.1, NEK8, AP004290.1, APOOP1, TSTD2
